GO term: macrophage colony-stimulating factor receptor activity
Species: Danio rerio
Database: Gene Ontology annotations
Description: Combining with macrophage colony-stimulating factor (M-CSF) receptor ligand and transmitting the signal from one side of the membrane to the other to initiate a change in cell activity by catalysis of the reaction: ATP + a protein-L-tyrosine = ADP + a protein-L-tyrosine phosphate.
Identifier: GO:0005011
Synonyms: M-CSF receptor activity; macrophage colony stimulating factor receptor activity
Parent terms: is a transmembrane receptor protein tyrosine kinase activity
Aspect: molecular function
Evidence codes: IBA biological aspect of ancestor

Genes annotated directly (2):
- csf1ra (colony stimulating factor 1 receptor, a): enables, IBA
- csf1rb (colony stimulating factor 1 receptor, b): enables, IBA
